Organism: Homo sapiens
Source: Harmonizome dataset HPO Gene-Disease Associations
Set type: phenotype
Association: gene-phenotype associations by mapping disease genes to disease phenotypes
Measurement: association by data aggregation

Genes (10):
- CCDC22 (CCC complex scaffolding subunit CCDC22)
- FANCB (FA complementation group B)
- FOXF1 (forkhead box F1)
- GATA6 (GATA binding protein 6)
- HOXD13 (homeobox D13)
- MKS1 (MKS transition zone complex subunit 1)
- SCARF2 (scavenger receptor class F member 2)
- VANGL1 (VANGL planar cell polarity protein 1)
- WASHC5 (WASH complex subunit 5)
- WNT3 (Wnt family member 3)

Gene list: abnormality of the fetal cardiovascular system
An abnormality of the fetal circulation system or fetal echocardiogram. (Human Phenotype Ontology, HP_0010948)
Link: http://compbio.charite.de/hpoweb/showterm?id=HP:0010948
